hereditary spastic paraplegia 72A
Rattus norvegicus, Rat Genome Database disease ontology annotations

A hereditary spastic paraplegia that has material basis in a heterozygous mutation in the REEP2 gene on chromosome 5q31.2.

Identifier: DOID:0110817
Synonyms: autosomal dominant spastic paraplegia type 72; hereditary spastic paraplegia 72; spastic paraplegia 72, autosomal dominant; SPG72
Parent terms: is a autosomal dominant disease; is a hereditary spastic paraplegia
Evidence codes: ISO sequence orthology

Genes annotated directly (1):
- Reep2 (receptor accessory protein 2): ISO from OMIM; ISO from ClinVar PMID:17576681
